RAB31
Homo sapiens, Harmonizome dataset Pathway Commons Protein-Protein Interactions

RAB31, member RAS oncogene family. Small GTP-binding proteins of the RAB family, such as RAB31, play essential roles in vesicle and granule targeting (Bao et al., 2002 [PubMed 11784320]).[supplied by OMIM, Jul 2009] (NCBI Entrez Gene Database, 11031)

Link: http://www.ncbi.nlm.nih.gov/gene/11031
Set type: interacting protein
Association: protein-protein associations from low-throughput or high-throughput protein-protein interaction data
Measurement: association by data aggregation

Genes (20):
- LAMTOR3 (late endosomal/lysosomal adaptor, MAPK and MTOR activator 3)
- HNRNPM (heterogeneous nuclear ribonucleoprotein M)
- SCP2 (sterol carrier protein 2)
- RAB8A (RAB8A, member RAS oncogene family)
- MAPK6 (mitogen-activated protein kinase 6)
- FLOT1 (flotillin 1)
- UBC (ubiquitin C)
- CD55 (CD55 molecule (Cromer blood group))
- ELAVL1 (ELAV like RNA binding protein 1)
- ILF3 (interleukin enhancer binding factor 3)
- RAB1A (RAB1A, member RAS oncogene family)
- EIF4G1 (eukaryotic translation initiation factor 4 gamma 1)
- STX7 (syntaxin 7)
- NCSTN (nicastrin)
- ABCC2 (ATP binding cassette subfamily C member 2)
- DHX30 (DExH-box helicase 30)
- OCRL (OCRL inositol polyphosphate-5-phosphatase)
- ACOT13 (acyl-CoA thioesterase 13)
- MPP3 (MAGUK p55 scaffold protein 3)
- CDV3 (CDV3 homolog)
